# hereditary folate malabsorption

Organism: Rattus norvegicus
Source: Alliance of Genome Resources disease annotations
Evidence codes: IEA electronic annotation

A vitamin metabolic disorder characterized by impaired intestinal folate absorption and impaired transport of folate into the central nervous system resulting in megaloblastic anemia, diarrhea, immune deficiency, infections, and neurologic deficits that has material basis in homozygous or compound heterozygous mutation in the SLC46A1 gene on chromosome 17q11.2.

Associated genes (1):
- Slc46a1 (solute carrier family 46 member 1): implicated via orthology, IEA based on SLC46A1 (Hsa)

Identifier: DOID:0111678
Synonyms: congenital defect of folate absorption; congenital folate malabsorption; folic acid transport defect; SLC46A1-RELATED CONDITION
Parent terms: is a vitamin metabolic disorder; is a autosomal recessive disease; is a folic acid deficiency anemia; is a Malabsorption Syndromes
